Organism: Homo sapiens
Source: TransmiR v3, literature

Repressed microRNAs (1):
- hsa-mir-145: C4-2, ChIP, Luciferase reporter assay; PMID 33650661

Transcription factor: NR2C2 (nuclear receptor subfamily 2 group C member 2)
